Tonsil-L2-IgM+ Early PC Precursor
Homo sapiens, Enrichr library Azimuth 2023

Set type: marker genes of a cell type
Resource: https://azimuth.hubmapconsortium.org/

Genes (9):
CFAP54 LGALS16 LINC01484 LINC01965 LINC02437 OR1B1 PRDM1 RASSF6 VPREB1
